GW683134A
Homo sapiens, Probes & Drugs

Targets (8):
- RET (ret proto-oncogene): inhibitor; biochemical pActivity 6.3
- KDR (kinase insert domain receptor): inhibitor; biochemical pActivity 8.29
- AXL (AXL receptor tyrosine kinase): inhibitor; biochemical pActivity 5.79
- TEK (TEK receptor tyrosine kinase): inhibitor; biochemical pActivity 8.28; cellular pActivity 8.21
- ERBB3 (erb-b2 receptor tyrosine kinase 3): inhibitor; biochemical pActivity 5.95
- KIT (KIT proto-oncogene, receptor tyrosine kinase): inhibitor
- MAP3K1 (mitogen-activated protein kinase kinase kinase 1): inhibitor; biochemical pActivity 5.7
- MAP3K20 (mitogen-activated protein kinase kinase kinase 20): inhibitor; biochemical pActivity 5.67
